Organism: Mus musculus
Source: miEAA, miRTarBase mature

microRNAs (1):
mmu-miR-541-5p

microRNA set: Rnaseh2c
